Disease: Kariminejad neurodevelopmental syndrome
Species: Caenorhabditis elegans
Database: Alliance of Genome Resources disease annotations
Description: An autosomal recessive intellectual developmental disorder characterized by global developmental delay with delayed walking by a few years, speech delay, and impaired intellectual development that has material basis in homozygous mutation in the RBSN gene on chromosome 3p25.
Identifier: DOID:0061158
Synonyms: KAREVS; KARIMINEJAD-REVERSADE NEURODEVELOPMENTAL SYNDROME
Parent terms: is a autosomal recessive intellectual developmental disorder
Evidence codes: IEA electronic annotation

Associated genes (1):
- rabs-5 (FYVE-type domain-containing protein): implicated via orthology, IEA based on RBSN (Hsa)
